# 19965622-TableS1a

Organism: Homo sapiens
Source: Harmonizome dataset GeneSigDB Published Gene Signatures
Set type: PubMedID
Association: gene-PubMedID associations by PubMedID of publication reporting gene signature
Measurement: association by data aggregation

Genes (98):
TPR, NDUFB11, CTNNBL1, COL6A1, COPS6, GSTK1, UXT, NAA10, TRMT112, PPIA, CHD1L, SSR2, SPAG7, CCT7, MYDGF, NDUFA2, PDCD5, MTX1, NSDHL, SNRPC, ATRX, NOP56, COA3, NFAT5, RPS19,
CFAP298, STOML2, KRT18, C19orf53, MAGED1, NDUFS5, CDK4, HYPK, PSMC3, TRIAP1, EDF1, AP2S1, NDUFB2, ARL3, DIMT1, CMC2, CDC42BPA, LAMTOR5, ETFB, RBFOX2, SDF2L1, PSMB3, NDUFS7, USP47, VAMP5,
HACL2, NDUFV1, HNRNPA1, HSPA9, SPEN, PSMB4, ORMDL2, SRRM2, NBEAL1, EIF3G, RPL13A, DDX56, RPL29, PSMC5, NDUFA8, IK, POLR2J3, SNORA64, FIS1, COX5B, NDUFA7, POP5, UBB, DDX49, PPFIBP1,
MRPS7, RABGAP1, STK38, PQBP1, ACAA1, MAPK1IP1L, WDR83OS, MRPS12, PMVK, NDUFB8, ATP5MF, PSMD4, RPS21, RRBP1, ATP5PD, PLAAT4, OAS1, EIF3K, MRPL40, NDUFB7, AURKAIP1, HSPA1B, HAUS7

Study: PMID:19965622
Link: http://genesigdb.org/genesigdb/signaturedetail.jsp?signatureId=19965622-TableS1a
